PD225151
Homo sapiens, Probes & Drugs

Targets (4):
- REP: covalent
- MAPT (microtubule associated protein tau): biochemical pActivity 4.68
- MEN1 (menin 1): biochemical pActivity 4.65
- KMT2A (lysine methyltransferase 2A): biochemical pActivity 4.65
